regionalization
Homo sapiens, Harmonizome dataset GO Biological Process Annotations 2015

The pattern specification process that results in the subdivision of an axis or axes in space to define an area or volume in which specific patterns of cell differentiation will take place or in which cells interpret a specific environment. (Gene Ontology, GO_0003002)

Link: http://amigo.geneontology.org/amigo/term/GO:0003002
Set type: biological process

Genes (246):
BARX1, CDON, HTT, SMAD2, HOXA5, IRX1, ZEB2, EMX2, HOXB5, FOXA2, HOXC8, GLI3, EOMES, GREM2, ALDH1A2, EN1, CYP26C1, TP53, HIPK1, VANGL2, ISL1, FGF8, RARG, WNT8B, ROR2,
IFT57, RING1, HOXC10, LHX1, BMP4, TSHZ1, NKX2-1, HOXB4, BMPR1B, HOXD11, ALX4, LEF1, WNT1, DPCD, LFNG, HOXB9, PBX1, WNT7A, HOXC5, EMX1, HOXB8, MAFB, FOXH1, CTNNB1, ACVR2B,
BMP2, EGR2, SSBP3, ABI1, CHSY1, SIX3, FOXJ1, GREM1, TBX1, CTNNBIP1, ALX1, DUSP6, MLLT3, HOXB2, DMRTA2, CER1, TTC21B, DLX2, NOG, SMARCD3, GLI2, PCDH8, NEUROD1, ARC, TBX20,
RPGRIP1L, OSR1, GDF11, TGIF1, HOXA7, OTX1, IFT122, FOXF1, KMT2A, PBX2, HOXA3, IFT54, HOXB1, MSX2, LRP6, PRKDC, HOXC6, XRCC2, WT1, CYP26A1, NCKAP1, SEMA3C, TBX3, GAS1, IRX2,
NOTCH1, MIB1, SMAD3, RIPPLY2, SP8, CITED2, CDX4, ATM, DYNC2H1, PAX6, MESP1, AXIN1, HHEX, NME7, FOXA1, TGFBR1, TCTN1, NOTO, HOXA2, SNAI1, HNF1B, APC, TMEM107, GATA4, CYP26B1,
DLL3, DLL1, PAX2, FUZ, HOXC9, HOXD10, PCGF2, FOXC1, BMPR1A, AIDA, MYF5, RELN, MEGF8, PSEN2, FEZF2, GSX2, AXIN2, EP300, CRB2, PBX3, HOXA6, HOXA1, IFT88, PGAP1, NR2F2,
DNAAF1, BHLHE22, ACVR2A, BPTF, ATP6AP2, GLI1, TULP3, LRP5, PROP1, HOXB6, GRSF1, ZBTB16, HOXD13, WNT5A, FBXL15, TP63, MSX1, OTX2, HOXC11, HOXA10, HOXC4, FEZF1, CDX2, IFT172, DISP1,
PALB2, FOXC2, HIPK2, EDN1, LMX1B, SHH, WNT2B, PLXNA2, WNT7B, CDX1, HOXB7, RAB23, HOXA4, HOXA11, POFUT1, TCAP, MYF6, HOXA9, PTCH1, TBX18, TCF15, RBPJ, PSEN1, HOXD3, INTU,
CELSR2, CRKL, SOX17, HES7, HOXB3, DSCAML1, SF3B1, FKBP8, NKX3-1, FOXD1, OVOL2, YY1, ARL13B, MSGN1, KAT2A, SMO, PAX1, LHX2, PCSK5, MNX1, PAX8, PAX7, TBR1, BTG2, INVS,
HOXD9, BASP1, LRP4, FOXB1, PAX3, BMPR2, HHIP, CELSR1, IFT52, GSC, SCMH1, MEF2C, DLX1, ZIC3, HOXC13, TBXT, NR2F1, NTF4, WNT3A, NKX2-5, ACD
